Set: GOBP_ESTABLISHMENT_OF_PROTEIN_LOCALIZATION_TO_VACUOLE
Species: Homo sapiens
Database: MSigDB 2026.2.Hs, GO biological process
Description: establishment of protein localization to vacuole
Exact source: GO:0072666

Members (54):
- NEDD4 (NEDD4 E3 ubiquitin protein ligase)
- AP3M1 (adaptor related protein complex 3 subunit mu 1)
- VPS36 (vacuolar protein sorting 36 homolog)
- VPS25 (vacuolar protein sorting 25 homolog)
- BECN1 (beclin 1)
- PTPN23 (protein tyrosine phosphatase non-receptor type 23)
- MVB12A (multivesicular body subunit 12A)
- HSPA8 (heat shock protein family A (Hsp70) member 8)
- M6PR (mannose-6-phosphate receptor, cation dependent)
- SCARB2 (scavenger receptor class B member 2)
- IGF2R (insulin like growth factor 2 receptor)
- SQSTM1 (sequestosome 1)
- VPS41 (VPS41 subunit of HOPS complex)
- VPS28 (VPS28 subunit of ESCRT-I)
- AP4M1 (adaptor related protein complex 4 subunit mu 1)
- STAM (signal transducing adaptor molecule)
- AP3D1 (adaptor related protein complex 3 subunit delta 1)
- SNF8 (SNF8 subunit of ESCRT-II)
- MON2 (MON2 regulator of endosome-to-Golgi trafficking)
- PIK3R4 (phosphoinositide-3-kinase regulatory subunit 4)
- GCC2 (GRIP and coiled-coil domain containing 2)
- TSG101 (tumor susceptibility 101)
- STAM2 (signal transducing adaptor molecule 2)
- VPS37B (VPS37B subunit of ESCRT-I)
- GNPTAB (N-acetylglucosamine-1-phosphate transferase subunits alpha and beta)
- SORL1 (sortilin related receptor 1)
- LAMP2 (lysosome associated membrane protein 2)
- VPS4A (vacuolar protein sorting 4 homolog A)
- NBR1 (NBR1 autophagy cargo receptor)
- VPS53 (VPS53 subunit of GARP complex)
- CLU (clusterin)
- LAPTM5 (lysosomal protein transmembrane 5)
- VPS8 (VPS8 subunit of CORVET complex)
- ZFYVE16 (zinc finger FYVE-type containing 16)
- GGA3 (golgi associated, gamma adaptin ear containing, ARF binding protein 3)
- VPS37A (VPS37A subunit of ESCRT-I)
- PIK3C3 (phosphatidylinositol 3-kinase catalytic subunit type 3)
- VPS37C (VPS37C subunit of ESCRT-I)
- ATG14 (autophagy related 14)
- VPS37D (VPS37D subunit of ESCRT-I)
- MVB12B (multivesicular body subunit 12B)
- HGS (hepatocyte growth factor-regulated tyrosine kinase substrate)
- VPS54 (VPS54 subunit of GARP complex)
- SMURF1 (SMAD specific E3 ubiquitin protein ligase 1)
- MON1B (MON1 vesicular trafficking associated B)
- NCOA4 (nuclear receptor coactivator 4)
- IRGM (immunity related GTPase M)
- RAB7A (RAB7A, member RAS oncogene family)
- WASH3P (WASP family homolog 3, pseudogene)
- UBAP1 (ubiquitin associated protein 1)
- GNPTG (N-acetylglucosamine-1-phosphate transferase subunit gamma)
- NAGPA (N-acetylglucosamine-1-phosphodiester alpha-N-acetylglucosaminidase)
- SNX16 (sorting nexin 16)
- MON1A (MON1 vesicular trafficking associated A)
